STAG3 (STAG3 cohesin complex component)
Homo sapiens, ChIP-Atlas target genes

Method: ChIP-seq peaks within 1 kb of the transcription start site, averaged over public experiments; at most 1,000 genes are listed

Genes ranked by mean peak score (1000):
SPATC1L, TOMM40, FAM86B1, SDF2L1, SP2, ARRDC4, GCDH, KHSRP, MPV17L2, STIP1, DNM2, GATAD2A, RAB5B, DOLPP1, ZBTB18, CNOT3, P4HB, SRGAP2, RUMY1, KMT2A, HNRNPC, BABAM1, ISOC2, SLC2A8, CAMTA1,
ALKBH7, KDM4B, PROSER3, HSPB6, EVI5L, RFX1, ZFYVE21, XRCC3, ABHD2, MXD1, TOM1L2, DRC3, ATP5F1B, PRKACA, CYTH2, LRCH4, HBP1, FBXO24, RASA4B, MSMO1, KPNB1, CIC, ARID4A, EIF2AK3, NLK,
SKA2, PRR11, BMAL1, PGP, SP1, TEPSIN, NDUFAF8, CYLD, JUP, KAT6B, HHIPL1, CCDC85C, OSBP, TDRKH, FBH1, ANKRD16, TANGO2, ZSWIM4, LRRC45, CENPX, UBALD2, CCDC61, SEL1L, MXD4, CANX,
YPEL1, HIP1, AP2A1, HNRNPL, CFAP410, G3BP1, PIM1, ZBTB5, SLC25A25, NAIF1, PDIA4, ZNF77, GLRX5, TRIM24, KATNB1, CEP131, RFWD3, KAT7, SLC25A42, REEP6, PCSK4, MTMR12, TBC1D10B, MYL11, ETV5,
DCUN1D4, SARNP, ORMDL2, MSANTD4, CREB3L2, RPS6KA2, MPND, MTMR4, LOC101927572, ALKBH6, PABPN1, CNOT1, PPIB, HSP90B1, AGFG2, PODNL1, DCAF15, SPTLC2, PXMP4, PLAG1, LENG1, HMGCS1, CHCHD7, HNRNPUL1, SMARCD2,
RAB40B, PWWP2A, METTL13, DERL3, MYO9B, HAUS8, ZNF574, HIC2, GPR108, CDC73, ZNF687, STK17A, RAB3A, FAM117A, USF3, HDGFL2, ZBTB3, RBM27, CDC25C, PGAP2, RASSF7, LMNTD2, TMEM60, PHTF2, BZW2,
ANKMY2, CEP68, TROAP, ANKHD1-EIF4EBP3, ANKHD1, SLC35E2A, SPRING1, RNFT2, EHBP1, RAD51AP2, ZNF143, PNN, PPM1B, RFX2, TCERG1, PPP6R1, DGCR2, ANO10, SOD2, FARP2, ARVCF, MAP3K3, TYW1B, PITRM1, SLX1B,
SLX1A, NSDHL, CETN2, BOLA2B, BOLA2, TEDC1, ZNF555, MARCHF2, EFHD1, DCLRE1B, AP4B1, MSH5, SPAG7, TUBB4B, TMEM205, CCDC159, HGS, ASMTL, ARL16, KMT5C, HOMEZ, AP3M2, TMEM160, RAB8A, YWHAQ,
RUMY3, CARM1, DRAP1, C11orf68, TPR, ODR4, ATP5MC1, DOP1B, SNAP29, PI4KA, FAM222B, ZNF775, GIPC1, DIXDC1, YIF1A, TRIM45, TECR, DNAJB1, QRICH1, FAR1, TXNDC16, MLH1, GPR137C, EPM2AIP1, PPP2R5A,
SSR3, RAB22A, CENPA, ZNF57, RAB4B, OPA3, SNX15, NUDT16, KDM4A, TICRR, SAP130, TYK2, NFATC2IP, LOC389831, TMEM52, VMAC, NDUFA11, HYAL2, POLD2, GTF3C5, BOLA2-SMG1P6, DDA1, PLEKHG4, INPP5A, RNF5,
AGPAT1, LIN52, ALDH6A1, OS9, ZNF595, SSBP1, SWI5, PRKAB2, GOLGA2, CHD1L, TOP2A, RAB39A, PRADC1, FRYL, DIABLO, DCAF7, CCT7, IBA57, ZNF654, PNKD, CGGBP1, ASL, ARHGAP33, AAMP, TMEM218,
COQ8A, CCDC146, ABCB8, WDCP, TRIM68, DACT3, CLIC4, KMT5A, PRRC2B, PPP1R13L, POLR1G, PAIP2B, GNA12, MEAK7, WBP1L, TM2D2, PIN1, CTNNBIP1, ADAM9, USP1, TGFA, TMEM87B, PDXP, TPCN1, MTR,
DRC10, ASF1B, ARHGAP19, INTS4, RHEB, LAMTOR4, C10orf88, ADD1, FOXN2, DDOST, ACTL6A, SQLE, IFT27, DHTKD1, ARMC1, UFD1, CDC45, TCF19, PAK4, COMTD1, CCHCR1, EEF2KMT, MRPL34, CARD19, SRPRA,
PHKG2, COPS4, MRTFA, GHDC, TYW1, SBDS, ACAP2, ZNF691, RRP9, PARP3, SF3B6, RASA4, FAM228B, EEF1E1, BPGM, HABP4, TRIM37, ACAT2, CCNF, ZSWIM1, TMEM161A, NUDCD2, HMMR, PNPLA8, PARP2,
POLM, SETD3, PRKCSH, NUDT2, KIF24, CRYBG1, CCNK, ODAD3, YJU2B, MYH9, HSPA1B, TRAPPC6A, BLOC1S3, IMMP2L, CKAP2L, CHD6, PCBP2, FBXO5, CCDC59, TPRG1L, PPP1CA, POC5, MORC3, HAUS7, COPZ1,
ULK4, SNRPD2, QPCTL, NOTCH2NLB, HACL1, BTD, USPL1, TTF2, PKNOX1, HMGB1, HNRNPD, WIPI1, SCAF11, MIIP, CAPRIN2, ADK, MDC1, SRGAP2B, SIN3A, SHKBP1, NEMP1, MVK, RUMY4, RSPH1, RSF1,
PPP2R5D, HSPA5, EMP1, AAMDC, ETF1, ZCCHC4, RIC8A, MICALL2, C22orf39, BET1L, SRGAP2C, MCM3, RUMY2, FHIP1B, BAIAP2, TIMM44, AP3D1, TBCCD1, PPIF, NOLC1, HINT2, DNAJB11, STT3A, PAF1, CALR,
TMEM53, RCN2, ARMH1, UBE2T, NUMB, GTPBP1, DKKL1, TCF15, ATP7B, ALG11, DCBLD2, CDK1, BRPF3, RBM15, PDHX, LMAN2L, ELOC, DDX49, COPE, APIP, OSBPL9, LARP4B, STK11, KBTBD8, FBRS,
WDR81, STAT3, NPC2, ISCA2, ZNF8, FAAP24, CEP89, H2AZ2, GRK6, SAMTOR, BCKDHB, UBFD1, SMYD3, SESN3, RMND5A, EGLN2, EARS2, TADA1, ZRANB3, TBCB, R3HDM1, POLR2I, PNPO, OSBPL2, NAPA,
KCNC3, FLAD1, MTFR2, FGF22, VKORC1, SNRNP25, SLAIN2, PROCR, POLR3K, KIFC1, ENSA, ZNF277, STIL, GRPEL1, FER, DOCK4, BCAS3, SEPTIN9, RSPRY1, PSME3IP1, PCNT, NDUFS8, MTRR, GTPBP6, FASTKD3,
E2F3, CEP152, C21orf58, UMAD1, PRKCZ, CNPY3, ATP5IF1, TRAF2, RPN2, MROH8, ILF2, PRPF40A, NEU1, GBF1, ARL6IP6, ZNHIT6, SOCS5, FAF1, OGA, ZCCHC17, SYPL1, SNRNP40, RCL1, LBR, HDAC6,
RIMOC1, NAP1L4, HYOU1, DROSHA, DNAAF3, C5orf22, TMEM120A, PCYOX1L, CROT, ITSN1, CRYZL1, ANKRD39, RBM42, MTOR, KCTD7, CDC23, TMX2, RND1, MED19, KLHDC10, GATAD2B, MAGI3, CCPG1, PIERCE2, YJU2,
SWSAP1, RSBN1L, RNF26, HMG20B, SHC1, PHPT1, DNMT1, CKS1B, AP2A2, NOL6, EXD1, CHP1, PC, KBTBD3, GLRX2, DDX39A, CENPF, AASDHPPT, ZNF326, LRRC37A3, CIT, CHCHD3, CDR2, SPRYD3, RHPN1,
PIGF, NGDN, GET3, EXOC4, CRIPT, SND1, RPS6KA5, DGLUCY, CD55, SPHK2, RPL18, NF2, FNBP4, DYNLL1, SYTL2, PA2G4, MVD, JPT2, HTT, ANP32E, ZCCHC14, WBP1, VPS35, MRPL17, SLC60A2,
KCTD9, IL6ST, GOT1, CDCA2, ZBTB9, TRAF3IP3, TAB1, SNX3, SLC25A32, RPLP0, EMD, DCAF13, CEP20, XAB2, TENT5B, RUBCN, PPP2R1A, PKP4, MOSPD3, LMAN2, KLF5, CKS2, CCDC148, CASP2, SIVA1,
JPT1, DNAJB5, AVPI1, TPRN, GSK3B, FKBP5, ATG2A, TMEM191C, SPECC1, BSDC1, ARL17B, ARL17A, SPSB3, RAB11B, MRPL2, KLC4, ECT2, CDK5RAP3, CCDC9, ASB6, TMEM97, MACO1, KCNAB2, ZNF672, TMEM94,
MXD3, MFN2, INKA2, DDX20, TENT5C, SUCO, SPC24, NCOA4, MTMR14, CDKN3, TRAFD1, RALB, PPP2R5E, PCLAF, GOLPH3L, BCL10, ARID5B, INAFM2, IMMP1L, ELP4, DCTN4, TADA2B, RBMXL1, MCM6, KYAT3,
HLTF, DTWD2, CFAP184, ASPM, ZBTB20, RPL18A, POR, PARD6B, MED30, H3-3B, FCHO1, CNEP1R1, CHD9, RIN1, PTPN12, HMGCR, DBP, ZNRF2, VPS26C, STAT2, SPC25, PPME1, CPPED1, C9orf85, C2CD3,
ABHD17B, SCNM1, MAPK1, LYSMD1, TERF1, STK40, SLC25A28, PBX4, WDR19, VCP, STAG3, SSBP2, RBM48, PPM1K, PEX1, MYH10, GPC2, ELK1, CCNG1, BBS12, UGP2, PNO1, LRIG2, LCA5, KLHL25,
CNPY2, CCNT2, ZNF286A, TARBP2, HINT3, EEA1, DEPDC1, COX8A, ZSWIM3, WDR74, UBTD1, SMIM15, MMS19, DDX50, CETN3, ACOT8, LTN1, LIN54, FXR1, FAM76A, EEF1G, CHAF1A, QTGAL, STYX, SPOUT1,
KCTD2, ATP5PD, TMEM45A, PLEKHH3, KANSL2, UBP1, NUP214, LRATD2, DPH2, CIZ1, UVSSA, HDAC1, HYCC1, HEXA, DHCR7, WWOX, TMEM59, RECQL, RAB1A, PCF11, NARF, H2AX, GOLT1B, GOLIM4, EBAG9,
CUTA, RFXANK, GOLGA5, GLIPR1L2, FNTB, ERI3, DMXL1, CCL3, BORCS8, TJP3, NAMPT, LUC7L2, FMC1-LUC7L2, FMC1, DUSP10, SLBP, NMT1, DNAJC27, DCAKD, CDC6, NFE2L1, MRPS31, EIF2B3, VTA1, SIRT2,
NMBR, NFKBIB, LSM4, FBXO11, YPEL5, SEMA4F, SAMD4B, RUVBL2, PRR14, PPP1R3F, MON1B, HSF2, GYS1, FNDC3A, ARHGEF5, SP4, RPS12, RAPGEF6, MAP4K3, LAPTM4A, GGCT, ANAPC15, RADIL, PPP1R21, EHD4,
CSTF1, CCR7, AURKA, SPINT2, RGS9BP, RAD52, HDAC4, FAM151B, CADM2, ATF2, ANKRD27, TRAF7, PYCR3, SAXO6, MATCAP1, IGSF8, FICD, FDFT1, AHCTF1, ZWINT, TVP23B, TMEM14C, SLC31A1, RAB5A, OTUD3,
NDST2, MTHFD2L, HINFP, FKBP15, EFHB, ANGPTL2, ACTR1A, MSTO1, MRPS23, KANK3, DUSP7, TRNAU1AP, EDEM1, CYB5B, ZNF564, SECISBP2, OARD1, NFYA, MZT1, MAP3K7, KREMEN1, IREB2, INPP5B, BORA, TSSC4,
TNRC6B, TARDBP, PDXDC1, FBXW7, ARHGAP29, STX5, ROGDI, RNH1, PYCR2, IMPA2, FAM53C, SRI, SF1, SEC61A2, PRMT1, OGDH, KLF16, ADAM22, UAP1, STARD3NL, SLC25A19, SENP2, HNRNPR, CPOX, CENPB,
CDC25B, BICDL1, UBE2C, SH3BP4, PHACTR4, PDCL3, MFSD12, GTF2E2, FGGY, CDS1, ARLN, ATF7-NPFF, ATF7, POLR1F, PCNA, KCNH1, GLUL, GFM1, CDS2, ATP9B, XPO1, SLC9D1, RHBDD3, HEXIM1, EWSR1,
DCUN1D2, C2orf42, ATR, ANKRD13A, TTC21B, THEM4, OST4, NHP2, MDM2, KATNA1, EEF1A1, CARNMT1, BAZ2A, ZSCAN20, TSPAN17, TSGA10, SPAST, SMIM20, SH3GL1, RPL27, NBPF1, GRSF1, EXOC5, DHODH, COPS7A,
CCDC102A, C2orf15, ATAD2B, AP5M1, SLC22A31, SELENOT, PTP4A1, ERCC4, MTG1, METTL21A, KMT2C, HSPA9, ACTR10, ZSWIM9, SETD9, SAR1A, LIG1, HELB, SPATA24, RPS3A, MRPL48, FAM227B, DTWD1, ATIC, ASNS,
ABCA5, WDFY2, TMEM14B, SLC39A1, SELENOM, RNF103-CHMP3, PEX3, LSR, DDX18, DCXR, CREB3L4, CCNH, CCDC83, BIRC6, ADAT2, VAPA, TMEM185B, TIA1, MSL2, HHIPL2, GMFB, CALU, ZNF384, XPOT, RAPH1
